PD228307
Homo sapiens, Probes & Drugs

Targets (6):
- MAZF: biochemical pActivity 4.95
- MEN1 (menin 1): biochemical pActivity 4.55
- KMT2A (lysine methyltransferase 2A): biochemical pActivity 4.55
- IMPA1 (inositol monophosphatase 1): biochemical pActivity 7.5
- AMPC: biochemical pActivity 4.25
- LMNA (lamin A/C): biochemical pActivity 5.35
